L-glutamate biosynthetic process
Drosophila melanogaster, Gene Ontology annotations

The chemical reactions and pathways resulting in the formation of L-glutamate, the L enantiomer anion of 2-aminopentanedioic acid.

Identifier: GO:0097054
Synonyms: L-glutamate anabolism; L-glutamate biosynthesis; L-glutamate formation; L-glutamate synthesis
Parent terms: is a glutamate metabolic process; is a glutamate family amino acid biosynthetic process; is a dicarboxylic acid biosynthetic process
Aspect: biological process
Evidence codes: IBA biological aspect of ancestor; IDA direct assay; IEA electronic annotation; IMP mutant phenotype; ISS sequence or structural similarity; TAS traceable author statement

Genes annotated directly (6):
- CG9674 (uncharacterized protein): involved in, IEA; ISS; IBA
- GLS (Glutaminase): involved in, ISS
- Got1 (Glutamate oxaloacetate transaminase 1): involved in, IDA PMID:3106567
- slgA (sluggish A): involved in, TAS PMID:8096642
- P5CDh1 (delta-1-Pyrroline-5-carboxylate dehydrogenase 1): involved in, IMP PMID:21168532
- Got2 (Glutamate oxaloacetate transaminase 2): involved in, IMP PMID:11753421; IDA PMID:3106567
